Compounds and their targets, Probes & Drugs
Organism: Homo sapiens

tirilazad: CASP1 (biochemical pActivity 6.76)
PD081875: CASP1 (biochemical pActivity 7.01); CASP3 (biochemical pActivity 5.0); CASP8 (biochemical pActivity 5.32)
PD084774: CASP1 (biochemical pActivity 7.05); CASP8 (biochemical pActivity 5.58)
PD084564: CASP1 (biochemical pActivity 7.28); CASP8 (biochemical pActivity 5.91)
PD083484: CASP1 (biochemical pActivity 7.36)
PD082640: CASP1 (biochemical pActivity 7.42)
PD083990: CASP1 (biochemical pActivity 7.52)
PD082879: CASP1 (biochemical pActivity 7.52); CASP8 (biochemical pActivity 5.03)
PD084811: CASP1 (biochemical pActivity 7.52); CASP8 (biochemical pActivity 5.68)
PD083151: CASP1 (biochemical pActivity 7.54); CASP8 (biochemical pActivity 5.93)
PD085134: CASP1 (biochemical pActivity 7.7); CASP8 (biochemical pActivity 5.84)
PD083406: CASP1 (biochemical pActivity 7.72); CASP8 (biochemical pActivity 5.57)
Z-VAD-CHO: CASP1 (biochemical pActivity 7.96)
PD084380: CASP1 (biochemical pActivity 8.05); CASP8 (biochemical pActivity 5.38)
YVAD-CHO: CASP1 (biochemical pActivity 8.09)
PD084664: CASP1 (biochemical pActivity 8.1); CASP8 (biochemical pActivity 5.79)
PD081707: CASP1 (biochemical pActivity 8.15); CASP8 (biochemical pActivity 5.0)
PD083767: CASP1 (biochemical pActivity 8.22); CASP8 (biochemical pActivity 6.32)
PD082666: CASP1 (biochemical pActivity 8.22); CASP8 (biochemical pActivity 6.42)
PD081739: CASP1 (biochemical pActivity 8.52); CASP8 (biochemical pActivity 5.8)
PD083196: CASP1 (biochemical pActivity 8.52); CASP8 (biochemical pActivity 5.8)
VRT-18858: CASP1 (biochemical pActivity 8.68; cellular pActivity 6.17)
PD085199: CASP1 (biochemical pActivity 8.7); CASP3 (biochemical pActivity 5.47); CASP8 (biochemical pActivity 6.05)
PD081891: CASP1 (biochemical pActivity 8.7); CASP3 (biochemical pActivity 5.77); CASP8 (biochemical pActivity 5.96)
PD081799: CASP1 (biochemical pActivity 8.7); CASP8 (biochemical pActivity 6.97)
PD085221: CASP1 (biochemical pActivity 9.0); CASP3 (biochemical pActivity 5.12); CASP8 (biochemical pActivity 6.79)
PD081293: CASP1 (biochemical pActivity 9.0); CASP8 (biochemical pActivity 6.04)
PD081811: CASP1 (biochemical pActivity 9.0); CASP8 (biochemical pActivity 6.22)
PD081452: CASP1 (biochemical pActivity 9.0); CASP8 (biochemical pActivity 6.3)
PD083032: CASP1 (biochemical pActivity 9.0); CASP8 (biochemical pActivity 6.58)
PD081335: CASP1 (biochemical pActivity 9.0); CASP8 (biochemical pActivity 6.8)
SDZ-GLI-328: CASP1 (cellular pActivity 7.05)
PD137622: CASP1 (covalent)
PD137656: CASP1 (covalent)
PD137658: CASP1 (covalent)
PD137662: CASP1 (covalent)
PD137670: CASP1 (covalent)
PD137688: CASP1 (covalent)
PD137664: CASP1 (covalent; biochemical pActivity 5.3)
PD137614: CASP1 (covalent; biochemical pActivity 5.7)
